Gene set: associations
Organism: Homo sapiens
Source: Harmonizome dataset GeneRIF Biological Term Annotations
Set type: biological term
Association: gene-biological term associations from literature-supported statements describing functions of genes
Measurement: association by literature curation

Genes (882):
ABCA1, ABCA4, ABCB1, ABCB11, ABCB5, ABCB6, ABCC1, ABCC2, ABCC4, ABCC8, ABCG1, ABCG2, ABCG5, ABCG8, ABLIM1, ABO, ACE, ACKR1, ACSL6, ACTN3, ACTN4, ADAM10, ADAM12, ADAM33, ADAMTS14,
ADCY5, ADH1C, ADH5, ADIPOQ, ADIPOR1, ADM, ADORA2A, ADRB1, ADRB2, AGER, AGRP, AGT, AGTR1, AGTR2, AHR, AHSG, AIF1, AIRE, AK1, AKR1C2, AKT3, ALAD, ALDH2, ALK, ALOX15,
ALOX15B, ALOX5, ALOX5AP, ALPL, AMELX, ANGPT1, ANGPT2, ANGPTL4, ANGPTL6, ANK3, ANKH, ANKK1, ANXA11, ANXA2, APC, APLN, APLNR, APOA1, APOA4, APOA5, APOB, APOC3, APOE, APOH, APOL1,
APP, AQP2, AQP4, AR, ARG1, ARHGAP44, ARID1A, ARID1B, ARID5B, ARMS2, ARNT2, ATG16L1, ATM, ATP13A2, ATP1B2, AVP, AVPR1A, B2M, BACE1, BACE2, BAG5, BANK1, BAX, BBS9, BCAT1,
BCL11A, BCL2L11, BCLAF1, BDNF, BIRC2, BIRC5, BMP2, BMP4, BMP7, BMPR1A, BRAF, BRCA1, BRCA2, BRIP1, BST1, BTN2A1, BTNL2, C3, C4A, C4B, C5, CA9, CACNA1C, CAMK2A, CAPN10,
CASP3, CASP6, CASP8, CASP9, CASQ2, CAT, CBS, CCHCR1, CCL14, CCL2, CCL3L1, CCL5, CCND1, CCR2, CCR5, CD28, CD36, CD38, CD46, CDH1, CDH13, CDKAL1, CDKN1A, CDKN2A, CETP,
CFH, CFTR, CHEK1, CHEK2, CHI3L1, CHIA, CHIT1, CHRFAM7A, CHRNA1, CHRNA3, CHRNA4, CHRNA5, CHRNB4, CIBAR2, CLDN1, CLDN16, CLDN2, CLEC5A, CLOCK, CLPTM1L, CLU, CNR1, CNTNAP2, COL11A2, COL1A1,
COL1A2, COL2A1, COMT, CP, CPB2, CR1, CREB1, CRHR1, CRP, CRY2, CSF2RB, CSF3, CST3, CTLA4, CTNNB1, CX3CL1, CX3CR1, CXCL10, CXCL12, CXCL8, CXCL9, CXCR4, CYBA, CYP11A1, CYP11B2,
CYP17A1, CYP19A1, CYP1A1, CYP1A2, CYP1B1, CYP21A2, CYP24A1, CYP27B1, CYP2A6, CYP2C19, CYP2C9, CYP2D6, CYP2E1, CYP3A4, CYP3A5, CYP4F2, DAO, DAOA, DBH, DCBLD2, DCC, DCDC2, DDC, DEFB126, DHX58,
DICER1, DMD, DNAAF4, DNAJC10, DNMT1, DNMT3A, DNMT3B, DOCK4, DPP10, DPYD, DPYSL2, DRD1, DRD2, DRD3, DRD4, DROSHA, DTNBP1, EDNRA, EDNRB, EFNA5, EGF, EGFR, EIF4EBP1, ELAC2, ELK1,
ELMO1, ELOVL5, EMILIN1, ENAM, ENPP1, ENTPD1, EP300, EPAS1, EPB41, EPHA2, EPHX2, ERAP1, ERBB2, ERBB4, ERCC1, ERCC2, ERCC4, ERCC5, ESR1, ESR2, ETS1, F13A1, F13B, F7, F8,
FABP2, FABP4, FADS1, FADS2, FAM241A, FAS, FASLG, FBN2, FBXL21P, FBXW7, FCER1A, FCER1G, FCGR3A, FCN1, FCN2, FGF1, FGF20, FGF23, FGF5, FGFBP1, FGFR1, FGFR2, FGFR3, FGFR4, FGG,
FKBP5, FLT3, FMOD, FMR1, FN1, FOLR1, FOXA2, FOXC1, FOXE1, FPR1, FSHR, FST, FTO, FXYD2, FXYD3, G6PC2, GABBR1, GABRA1, GABRA2, GABRG2, GAD2, GAL, GBA1, GC, GCH1,
GCK, GCKR, GDF5, GGN, GGT1, GH1, GHRL, GIPC1, GLIS3, GLP1R, GNAS, GOLGB1, GPR35, GPT, GPX1, GRIN1, GRIN2B, GRM3, GSDMB, GSK3B, GSTA1, GSTA5, GSTM1, GSTM2, GSTM4,
GSTP1, GSTT1, H19, H3-3A, HACE1, HADHAP1, HBB, HDAC1, HES6, HFE, HGF, HHEX, HIF1A, HINT1, HKDC1, HLA-A, HLA-B, HLA-C, HLA-DPA1, HLA-DPB1, HLA-DQA1, HLA-DQB1, HLA-DRB1, HLA-DRB3, HLA-DRB4,
HLA-E, HLA-G, HMG20A, HMOX1, HNF1A, HOMER1, HPGD, HSD11B1, HSD11B2, HSD17B1, HSD17B12, HSD3B1, HSPA5, HSPB1, HTR1A, HTR1B, HTR2A, HTR2C, HTR3B, HTRA1, HTRA2, ICAM1, ICOS, IDE, IDH1,
IDH2, IDO1, IFIH1, IFNA1, IFNA10, IFNA17, IFNB1, IFNG, IFNL3, IGF1, IGF1R, IGF2, IGF2BP2, IGFBP1, IGFBP2, IGFBP3, IKZF1, IL10, IL12A, IL12B, IL12RB1, IL12RB2, IL13, IL15, IL17A,
IL17REL, IL18, IL18R1, IL18RAP, IL19, IL1A, IL1B, IL1R1, IL1R2, IL1RN, IL20, IL23A, IL23R, IL33R, IL4, IL4R, IL5RA, IL6, IL6R, ILF3, IMPDH1, IMPDH2, INS, INSIG1, INSIG2,
IRAK1, IRF4, IRF5, IRGM, IRS1, IRS2, IRS4, ITGA2B, ITGAM, ITGB1, ITGB3, ITIH3, JAK2, KAT2B, KAT6B, KCNB2, KCNJ1, KCNJ11, KCNK3, KDM4C, KDR, KHSRP, KIAA0040, KIR2DL1, KIR2DL3,
KIR2DS4, KIR3DL1, KITLG, KL, KLF13, KLK2, KLK3, KRAS, LAMA1, LCAT, LDLR, LEP, LEPR, LGALS1, LGALS3, LGALS7, LHCGR, LIPC, LIPE, LMNA, LMX1B, LOX, LOXL1, LPA, LPL,
LRP2, LRRC7, LRRK2, LRRTM3, LSAMP, LTA, LTF, LY96, LYN, MAG, MAOA, MAPK1, MAPT, MARCO, MASP1, MAVS, MBL2, MC1R, MC4R, MCM2, MDM2, MEFV, MEN1, METTL4, MFRP,
MGMT, MICA, MICB, MIR138-1, MIR146A, MIR196A2, MIR203A, MIR21, MIR221, MIR222, MKI67, MLH1, MMP1, MMP2, MMP20, MMP3, MMP8, MMP9, MOG, MORF4L1, MPG, MPO, MRE11, MS4A2, MSH2,
MSH6, MSMB, MSTN, MSX1, MT2A, MTHFR, MTNR1A, MTNR1B, MTR, MTRR, MUSK, MUTYH, MYC, MYD88, MYH14, MYH9, NAA25, NAT1, NAT2, NBN, NCAM1, NCF4, NDST4, NEGR1, NELL1,
NEUROG3, NF1, NFKB1, NFKBIA, NFKBIZ, NLRP3, NOD2, NOS1AP, NOS3, NPM1, NPR1, NPSR1, NPY, NPY5R, NQO1, NQO2, NR3C1, NR4A2, NRDC, NRG1, NRXN3, OCA2, OGG1, OPRK1, OPRM1,
ORMDL3, OXT, OXTR, P2RX7, PACSIN1, PAH, PARK16, PARK7, PARP1, PAX8, PCDH15, PDCD1, PDE4D, PDGFRA, PDGFRB, PDPK1, PDYN, PECAM1, PF4, PGF, PGR, PHF11, PHLDB1, PHLDB2, PHOX2B,
PHRF1, PICALM, PIK3C2G, PIK3CA, PIN1, PINK1, PIWIL1, PIWIL4, PLA2G7, PLCG2, PLEK, PLG, PLIN1, PML, PNPLA3, POLR1H, POMC, PON1, PPARA, PPARD, PPARG, PPARGC1A, PPBP, PPP1R1B, PPP1R3B,
PRKCSH, PRKCZ, PRKN, PRL, PRLR, PROC, PROZ, PRSS1, PRSS2, PSAP, PSCA, PSMB8, PSMB9, PSMD9, PTGDS, PTGS1, PTGS2, PTH, PTK2, PTK6, PTPN1, PTPN2, PTPN22, PTPRC, PTPRE,
PTTG1, PXK, RAB29, RAD50, RAD51, RANBP9, RARA, RARB, RARG, RASGRP3, RASSF1, RB1, RBP4, RELA, RELN, RETN, RGS4, RIGI, RNASE3, RNF213, ROBO3, RPL21P7, RPLP0, RPLP1, RPLP2,
RUNX1, RUNX1T1, RUNX2, RUNX3, RXRA, S1PR3, SAA1, SCAP, SCARB1, SCD, SCN2A, SDCCAG8, SELE, SELL, SELP, SEMA3A, SEPTIN11, SERPINE1, SERPINE2, SERPINI1, SETD7, SFRP1, SFTPA1, SFTPA2, SFTPD,
SGK1, SH2B3, SHANK2, SHBG, SHMT1, SIRT2, SIRT5, SIRT6, SLC11A1, SLC15A4, SLC19A1, SLC1A4, SLC22A12, SLC25A14, SLC25A43, SLC2A9, SLC30A8, SLC4A5, SLC6A3, SLC6A4, SMARCA4, SMPD2, SMUG1, SNAP25, SNCA,
SOCS3, SOCS7, SOD2, SOD3, SORCS1, SORL1, SOST, SOX2, SOX9, SP110, SPINK5, SPP1, SPRY4, SQSTM1, SRD5A1, SRD5A2, SREBF1, SSTR2, SSTR3, SSTR5, STAB1, STAR, STAT1, STAT3, STAT4,
STIP1, STXBP3, SUMO4, SUV39H1, SYK, TAAR6, TAC1, TACR1, TACR2, TAP1, TAP2, TAS1R2, TAS2R14, TAS2R31, TAS2R38, TBX21, TBXA2R, TCF4, TCF7, TCF7L2, TERT, TF, TFIP11, TGFA, TGFB1,
TGFB2, TGFB3, TGFBI, TH, THADA, THRA, THSD7B, TIMP2, TIMP3, TLR1, TLR2, TLR3, TLR4, TLR5, TLR6, TLR9, TMEM132D, TNF, TNFAIP3, TNFRSF11B, TNFRSF14, TNFRSF1A, TNFRSF1B, TNFRSF4, TNFSF11,
TNFSF12, TNFSF4, TNIP1, TOMM40, TOP2B, TP53, TP63, TP73, TPH1, TPH2, TPMT, TREX1, TRIB1, TRIM21, TRIM26, TRIM5, TRPM8, TSNAX, TTN, TTR, TYMS, TYR, UBC, UBE2I, UCHL1,
UCP1, UCP2, UCP3, UFD1, UGT1A1, UGT1A7, UGT2B15, UGT2B17, USF1, UTS2, VAV3, VDR, VEGFA, VEGFB, VKORC1, VWF, WFS1, WRN, WT1, WWC1, WWOX, XPC, XRCC1, XRCC3, XYLT2,
ZBTB40, ZDHHC8, ZFP57, ZNF385B, ZNF804A, ZPLD1, ZPR1
